Organism: Canis lupus familiaris
Source: Gene Ontology annotations
Aspect: biological process
Evidence codes: IDA direct assay; IEA electronic annotation

Genes annotated directly (2):
- SLC6A12 (solute carrier family 6 member 12): involved in, IDA PMID:10358010
- SLC7A6 (solute carrier family 7 member 6): involved in, IEA

GO term: glycine betaine transport
The directed movement of glycine betaine, N-trimethylglycine, into, out of or within a cell, or between cells, by means of some agent such as a transporter or pore.
Identifier: GO:0031460
Synonyms: N-trimethylglycine transport
Parent terms: is a amino-acid betaine transport
